microRNA set: dendrite membrane (GO:0032590)
Species: Homo sapiens
Database: miEAA, GO Annotations indirect mature

microRNAs (351):
hsa-miR-5011-5p, hsa-miR-3622b-3p, hsa-miR-6749-3p, hsa-miR-30a-3p, hsa-miR-128-3p, hsa-miR-153-5p, hsa-miR-3941, hsa-miR-4768-5p, hsa-miR-520f-3p, hsa-miR-654-3p, hsa-miR-4651, hsa-miR-124-3p, hsa-miR-92a-3p, hsa-miR-6721-5p, hsa-miR-486-3p, hsa-miR-33b-3p, hsa-miR-4784, hsa-miR-3650, hsa-miR-6747-5p, hsa-miR-7113-3p, hsa-miR-4797-3p, hsa-miR-6777-3p, hsa-miR-6818-5p, hsa-miR-4768-3p, hsa-miR-6878-3p,
hsa-miR-4441, hsa-miR-7153-5p, hsa-miR-4685-3p, hsa-miR-4517, hsa-miR-6845-3p, hsa-miR-302c-3p, hsa-miR-1277-5p, hsa-miR-374a-5p, hsa-miR-4664-5p, hsa-miR-504-3p, hsa-miR-15b-5p, hsa-miR-6511b-3p, hsa-miR-6729-5p, hsa-miR-8064, hsa-miR-20a-5p, hsa-miR-298, hsa-miR-6730-3p, hsa-miR-939-3p, hsa-miR-6731-3p, hsa-miR-190a-3p, hsa-miR-1266-5p, hsa-miR-4707-3p, hsa-miR-4503, hsa-miR-369-3p, hsa-miR-454-3p,
hsa-miR-4528, hsa-miR-4433a-5p, hsa-miR-6769a-5p, hsa-miR-6505-5p, hsa-miR-30d-3p, hsa-miR-670-3p, hsa-miR-4749-3p, hsa-miR-7106-5p, hsa-miR-637, hsa-let-7g-3p, hsa-miR-6776-3p, hsa-miR-4466, hsa-miR-4778-5p, hsa-miR-6765-3p, hsa-miR-6819-5p, hsa-miR-5692a, hsa-miR-103a-3p, hsa-miR-6888-3p, hsa-miR-7106-3p, hsa-miR-26a-2-3p, hsa-miR-4790-3p, hsa-miR-4433a-3p, hsa-miR-5692b, hsa-miR-548aa, hsa-miR-1229-3p,
hsa-miR-7108-3p, hsa-miR-1228-5p, hsa-miR-6737-5p, hsa-miR-6501-5p, hsa-miR-4696, hsa-miR-6792-5p, hsa-miR-146a-5p, hsa-miR-545-5p, hsa-miR-5698, hsa-miR-3134, hsa-miR-6809-3p, hsa-miR-3176, hsa-miR-6748-5p, hsa-miR-6769b-5p, hsa-miR-4294, hsa-miR-4747-3p, hsa-miR-30a-5p, hsa-miR-361-3p, hsa-miR-4789-5p, hsa-miR-7-2-3p, hsa-miR-205-3p, hsa-miR-548c-3p, hsa-miR-7850-5p, hsa-miR-519a-3p, hsa-miR-6864-5p,
hsa-miR-363-3p, hsa-miR-603, hsa-miR-484, hsa-miR-106a-5p, hsa-miR-6752-3p, hsa-miR-7110-3p, hsa-miR-3679-3p, hsa-miR-5010-5p, hsa-miR-4723-3p, hsa-miR-548t-3p, hsa-miR-6791-3p, hsa-miR-26b-5p, hsa-miR-297, hsa-miR-6756-5p, hsa-miR-296-3p, hsa-miR-6893-5p, hsa-miR-4779, hsa-miR-329-3p, hsa-let-7i-3p, hsa-miR-6832-3p, hsa-miR-4691-5p, hsa-miR-335-5p, hsa-miR-3692-5p, hsa-miR-7159-3p, hsa-miR-6847-5p,
hsa-miR-4314, hsa-miR-4781-5p, hsa-miR-6871-5p, hsa-miR-4793-5p, hsa-miR-4284, hsa-miR-20b-5p, hsa-miR-6847-3p, hsa-miR-3666, hsa-miR-3529-3p, hsa-miR-642b-3p, hsa-miR-3120-5p, hsa-miR-519e-3p, hsa-miR-6861-5p, hsa-miR-6825-5p, hsa-miR-210-3p, hsa-miR-6758-3p, hsa-miR-129-2-3p, hsa-miR-625-3p, hsa-miR-6754-5p, hsa-miR-6742-3p, hsa-miR-362-3p, hsa-miR-4518, hsa-miR-6792-3p, hsa-miR-301b-3p, hsa-miR-98-3p,
hsa-miR-506-5p, hsa-miR-4706, hsa-miR-4295, hsa-miR-4320, hsa-miR-93-5p, hsa-miR-6817-3p, hsa-miR-6744-3p, hsa-miR-3153, hsa-miR-7108-5p, hsa-miR-383-3p, hsa-miR-6715b-5p, hsa-miR-367-5p, hsa-miR-582-3p, hsa-miR-3065-5p, hsa-miR-1470, hsa-miR-301a-3p, hsa-miR-6793-5p, hsa-miR-4667-3p, hsa-miR-6836-3p, hsa-miR-525-5p, hsa-miR-675-5p, hsa-miR-1305, hsa-miR-1202, hsa-miR-136-3p, hsa-miR-6778-3p,
hsa-miR-7515, hsa-miR-4649-3p, hsa-miR-4269, hsa-miR-4264, hsa-miR-4423-5p, hsa-miR-526b-3p, hsa-miR-143-5p, hsa-miR-6739-5p, hsa-miR-5580-3p, hsa-miR-4692, hsa-miR-519b-3p, hsa-miR-609, hsa-let-7a-3p, hsa-miR-642a-3p, hsa-miR-512-3p, hsa-miR-152-5p, hsa-miR-514a-3p, hsa-miR-4649-5p, hsa-miR-574-5p, hsa-miR-940, hsa-miR-4731-3p, hsa-miR-17-5p, hsa-miR-30e-3p, hsa-miR-519c-3p, hsa-miR-4435,
hsa-miR-4473, hsa-miR-3135b, hsa-miR-514b-3p, hsa-miR-3936, hsa-miR-141-5p, hsa-miR-6511a-5p, hsa-miR-4746-3p, hsa-miR-3150b-3p, hsa-miR-570-3p, hsa-miR-7977, hsa-miR-1185-1-3p, hsa-miR-608, hsa-miR-6812-3p, hsa-miR-6767-3p, hsa-let-7f-2-3p, hsa-miR-4716-3p, hsa-miR-4796-3p, hsa-miR-367-3p, hsa-miR-627-3p, hsa-miR-6783-3p, hsa-miR-6766-5p, hsa-miR-139-3p, hsa-miR-6811-3p, hsa-miR-6794-5p, hsa-miR-3183,
hsa-miR-1827, hsa-miR-6873-3p, hsa-miR-6733-5p, hsa-miR-4469, hsa-miR-455-3p, hsa-miR-4493, hsa-miR-580-3p, hsa-miR-4438, hsa-miR-567, hsa-miR-6736-3p, hsa-miR-106b-5p, hsa-miR-1-3p, hsa-miR-6829-3p, hsa-miR-6515-3p, hsa-miR-4639-5p, hsa-miR-4525, hsa-miR-7-1-3p, hsa-miR-4743-3p, hsa-miR-1238-3p, hsa-miR-8055, hsa-miR-500a-5p, hsa-miR-3145-5p, hsa-miR-3609, hsa-miR-3117-5p, hsa-miR-6511a-3p,
hsa-miR-6772-5p, hsa-miR-5695, hsa-miR-548ah-5p, hsa-miR-4267, hsa-let-7b-3p, hsa-miR-129-5p, hsa-miR-552-5p, hsa-miR-519d-3p, hsa-miR-6759-3p, hsa-miR-4757-5p, hsa-miR-4668-5p, hsa-miR-211-3p, hsa-miR-6892-3p, hsa-miR-7974, hsa-miR-222-5p, hsa-miR-192-5p, hsa-miR-548ap-3p, hsa-miR-5692c, hsa-miR-4801, hsa-miR-3613-3p, hsa-let-7b-5p, hsa-miR-663b, hsa-miR-8485, hsa-miR-1287-5p, hsa-miR-126-5p,
hsa-miR-766-5p, hsa-miR-16-5p, hsa-miR-1289, hsa-miR-127-3p, hsa-miR-6126, hsa-miR-146b-5p, hsa-miR-130a-3p, hsa-miR-3622a-3p, hsa-miR-25-3p, hsa-miR-6728-3p, hsa-miR-520a-5p, hsa-miR-6849-3p, hsa-miR-4270, hsa-miR-374b-5p, hsa-miR-644a, hsa-miR-198, hsa-miR-1267, hsa-miR-6890-5p, hsa-miR-6776-5p, hsa-miR-6770-5p, hsa-miR-130b-3p, hsa-miR-6514-3p, hsa-miR-4639-3p, hsa-miR-122-5p, hsa-miR-3922-3p,
hsa-miR-1250-3p, hsa-miR-6812-5p, hsa-miR-665, hsa-miR-195-5p, hsa-miR-582-5p, hsa-miR-4514, hsa-miR-605-3p, hsa-miR-1253, hsa-miR-874-5p, hsa-miR-6833-3p, hsa-miR-6769b-3p, hsa-miR-5584-5p, hsa-miR-4778-3p, hsa-let-7f-1-3p, hsa-miR-155-5p, hsa-miR-3179, hsa-miR-34c-5p, hsa-miR-5583-3p, hsa-miR-515-3p, hsa-miR-24-3p, hsa-miR-1236-3p, hsa-miR-6808-5p, hsa-miR-1185-2-3p, hsa-miR-92b-3p, hsa-miR-4455,
hsa-miR-1910-3p, hsa-miR-615-3p, hsa-miR-6069, hsa-miR-196a-5p, hsa-miR-4287, hsa-miR-26a-1-3p, hsa-miR-8057, hsa-miR-6891-5p, hsa-miR-744-3p, hsa-miR-4795-3p, hsa-miR-1226-3p, hsa-miR-214-5p, hsa-miR-215-5p, hsa-miR-1343-3p, hsa-miR-129-1-3p, hsa-miR-5589-3p, hsa-miR-4448, hsa-miR-136-5p, hsa-miR-342-5p, hsa-miR-98-5p, hsa-miR-147a, hsa-miR-1246, hsa-miR-3924, hsa-let-7a-2-3p, hsa-miR-32-5p,
hsa-miR-6867-5p
